# poglut1

Organism: Homo sapiens
Source: Harmonizome dataset GeneRIF Biological Term Annotations
Set type: biological term
Association: gene-biological term associations from literature-supported statements describing functions of genes
Measurement: association by literature curation

protein O-glucosyltransferase 1. This gene encodes a protein with both O-glucosyltransferase and O-xylosyltransferase activity which localizes to the lumen of the endoplasmic reticulum. This protein has a carboxy-terminal KTEL motif which is predicted to function as an endoplasmic reticulum retention signal. This gene is an essential regulator of Notch signalling and likely plays a role in cell fate and tissue formation during development. It may also play a role in the pathogenesis of leukemia. Mutations in this gene have been associated with the autosomal dominant genodermatosis Dowling-Degos disease 4. Alternative splicing results in multiple transcript variants. [provided by RefSeq, Apr 2014] (NCBI Entrez Gene Database, 56983)

Genes (2):
- POGLUT1 (protein O-glucosyltransferase 1)
- MIR134 (microRNA 134)
